Set: regulation of cholesterol efflux
Species: Homo sapiens
Database: Harmonizome dataset GO Biological Process Annotations 2023
Description: Any process that modulates the frequency, rate or extent of cholesterol efflux. Cholesterol efflux is the directed movement of cholesterol, cholest-5-en-3-beta-ol, out of a cell or organelle. (Gene Ontology, GO_0010874)
Link: http://amigo.geneontology.org/amigo/term/GO_0010874
Set type: biological process
Association: gene-biological process associations from curated gene annotations
Measurement: association by literature curation

Genes (33):
- YJEFN3 (YjeF N-terminal domain containing 3)
- TTC39B (tetratricopeptide repeat domain 39B)
- NFKBIA (NFKB inhibitor alpha)
- ABCA5 (ATP binding cassette subfamily A member 5)
- PLA2G10 (phospholipase A2 group X)
- ABCA8 (ATP binding cassette subfamily A member 8)
- PLTP (phospholipid transfer protein)
- PON1 (paraoxonase 1)
- GPS2 (G protein pathway suppressor 2)
- PPARG (peroxisome proliferator activated receptor gamma)
- LRP1 (LDL receptor related protein 1)
- NR1H2 (nuclear receptor subfamily 1 group H member 2)
- SHH (sonic hedgehog signaling molecule)
- APOE (apolipoprotein E)
- ABCA7 (ATP binding cassette subfamily A member 7)
- CES1 (carboxylesterase 1)
- TREM2 (triggering receptor expressed on myeloid cells 2)
- ABCA3 (ATP binding cassette subfamily A member 3)
- ABCA2 (ATP binding cassette subfamily A member 2)
- CAV1 (caveolin 1)
- LAMTOR1 (late endosomal/lysosomal adaptor, MAPK and MTOR activator 1)
- SREBF2 (sterol regulatory element binding transcription factor 2)
- RXRA (retinoid X receptor alpha)
- ZDHHC8 (zDHHC palmitoyltransferase 8)
- NAXE (NAD(P)HX epimerase)
- CETP (cholesteryl ester transfer protein)
- ADIPOQ (adiponectin, C1Q and collagen domain containing)
- SIRT1 (sirtuin 1)
- NR1H3 (nuclear receptor subfamily 1 group H member 3)
- EEPD1 (endonuclease/exonuclease/phosphatase family domain containing 1)
- ABCA12 (ATP binding cassette subfamily A member 12)
- APOA1 (apolipoprotein A1)
- PTCH1 (patched 1)
